Organism: Homo sapiens
Source: Rat Genome Database Pathway Ontology annotations
Evidence codes: EXP inferred from experiment

Genes annotated directly: EXP from SMPDB (9):
CARS1, CDO1, CTH, CTNS, GCLC, GCLM, GOT1, LDHAL6A, MPST

Pathway: cysteine metabolic pathway
Those metabolic reactions involved in the synthesis, utilization and/or degradation of cysteine, a non-essential amino acid that could be essential in certain cases. Its side chain contains a sulfhydryl group that is readily oxidized to form the cystine dimer covalently linked by a disulfide bond.
Identifier: PW:0000049
Parent terms: is a hydrophilic amino acid metabolic pathway
